brain-derived neurotrophic factor binding
Danio rerio, Gene Ontology annotations

Binding to brain-derived neurotrophic factor.

Identifier: GO:0048403
Synonyms: BDNF binding
Parent terms: is a neurotrophin binding
Aspect: molecular function
Evidence codes: IBA biological aspect of ancestor

Genes annotated directly (1):
- ntrk2b (neurotrophic tyrosine kinase, receptor, type 2b): enables, IBA
